# activin receptor activity

Organism: Homo sapiens
Source: Gene Ontology annotations
Aspect: molecular function
Evidence codes: IBA biological aspect of ancestor; IDA direct assay; IEA electronic annotation

Combining with activin and transmitting the signal from one side of the membrane to the other to initiate a change in cell activity. Activin is one of two gonadal glycoproteins related to transforming growth factor beta.

Genes annotated directly (4):
- ACVR1B (activin A receptor type 1B): contributes to, IDA PMID:12665502 | enables, IDA PMID:12065756
- ACVR1C (activin A receptor type 1C): enables, IDA (occurs in trophoblast cell; part of apoptotic signaling pathway) PMID:15150278
- ACVR2A (activin A receptor type 2A): contributes to, IDA PMID:12665502 | enables, IDA PMID:25368322; IBA; IEA
- ACVR2B (activin A receptor type 2B): enables, IBA

Further genes annotated to more specific terms (5):
- ACVR1 (activin A receptor type 1)
- ACVRL1 (activin A receptor like type 1)
- BMPR2 (bone morphogenetic protein receptor type 2)
- TGFBR1 (transforming growth factor beta receptor 1)
- TGFBR2 (transforming growth factor beta receptor 2)

Identifier: GO:0017002
Synonyms: activin-activated receptor activity
Parent terms: is a transmembrane receptor protein serine/threonine kinase activity
Child terms with annotated genes: activin receptor activity, type I (7); activin receptor activity, type II (3)
